Organism: Sus scrofa
Source: Gene Ontology annotations
Aspect: molecular function
Evidence codes: IEA electronic annotation

Genes annotated directly (1):
- BTD: enables, IEA

GO term: biotinidase activity
Catalysis of the reaction: biotin amide + H2O = biotin + NH3.
Identifier: GO:0047708
Parent terms: is a hydrolase activity, acting on carbon-nitrogen (but not peptide) bonds, in linear amides
